SOX21 (SRY-box transcription factor 21)
Homo sapiens, ChEA3 tissue library, retina

Content: genes co-expressed with the factor in samples of this tissue

Co-expressed genes (300):
PCDHGB6, PCDHB2, RP11-350D17.3, POU3F4, OLIG1, RPL18P11, GFY, ZRSR2, VXN, NEUROD6, AF196972.4, AC090774.2, GPR50, RP11-344E13.1, OLIG3, NIFKP8, RP4-595K12.2, RP11-78F17.3, PCDHB16, CHRNA5, TNXA, TXNP4, CACNG6, RP11-746M1.2, PCDHA12,
CPT1B, GLRA4, TMEM31, ZHX1, CBFA2T3, CYP26A1, CHRNB4, AMBN, THRB, CABP7, KRTAP4-1, RP11-83M16.3, INSM1, TBX10, SS18L1, STRADB, TP53INP2, SUSD2, RP11-561C5.1, RP11-83M16.4, ARMCX1, AL109927.1, GDPD1, NPS, TMEM132E,
MIA-RAB4B, HOXB8, SVBP, BRD2, TRPC5, DLK1, COG3, RP11-88I21.1, TCAF1, SYT4, GNG8, RND2, IGFBPL1, AC018641.7, HOXC4, NPFFR2, RAD1P2, TAF7, DDHD2, RP13-585F24.1, H1-0, AP003385.2, KLF2P1, RP11-540B6.3, GALP,
HOXB1, RGPD2, ODAD4, ARMCX3, TFAMP1, PPP1R2P6, GSE1, CDK5R1, DAAM1, GRK3, EIF2AK3, PHOX2A, EPHA7, CH17-140K24.5, RNASEH1P1, RTL5, EIF1B, IFT57, PJA2, MYCL, SCARB2, ELAPOR2, TMSB4XP6, RYBP, CFDP1,
MORF4L1, ATG4A, WDR82, DBX1, DCT, REM2, LRCH2, HOXA1, TBC1D26, PLP1, CIB4, ING3, TRAPPC13P1, SKA2, LMAN1, RP1-138B7.6, SERPINI2, NTS, RGPD1, VDAC3P1, CH17-260O16.1, SERAC1, FUT5, ZNF134, DCP1A,
CDKN2AIP, LHX4, SIRT1, DPP3P2, FOXG1, KLHL15, MARK3, OSTN, NXPH4, MT-ND2, NRIP1, EPX, CASC3, ZFAND5, IREB2, ROBO2, CBX1, PRKAB2, UBE2V2, RP11-380I10.2, CETN3, AMZ2P1, TCEAL7, MIS12, C20orf96,
ARL2-SNX15, NINL, RNF38, DLL3, RPL23AP49, KCNH6, RHOT1, NREP, PIK3R1, EGR2, HMGN1P33, YJEFN3, PCDHA6, CFAP144, CIRSR, CH17-8C20.5, CWC25, PCDHB15, OLIG2, GABBR2, RFPL3S, KLF11, RCOR2, GPR62, KDM3A,
KIRREL2, VN1R108P, ZNF404, BEX4, CLXN, NPHS1, RP11-640I15.2, LLNLF-191C12.1, PHF21B, PRODH2, VEZF1, RAB2B, TATDN2P3, ZNF204P, ZFP1, NR1D2, DLG3, SETD5, BRMS1L, DCTN4, TKTL1, ARHGEF25, AC005017.2, PRDM1, RNF122,
GPC3, RIOK3, CNN2P3, RP11-160C18.2, ATP6V1G1, ZNF222, NEDD8-MDP1, JAKMIP3, H3-3B, NLK, KLF13, AZIN1, SLC26A10P, KB-1183D5.16, PPP1R21, EBAG9, RNMT, SHD, SLC39A6, ANKRD49, BTF3L4, TARS3, TTC3, HSF2, BTG2,
PHC1, TMSB4XP1, PPP1R17, PAPOLA, EIF4A2, CASP3, HMGN1P32, DDX5, MACO1, ZNF627, PRKCG, GSTA4, RP11-115N12.1, INSIG2, TRIP4, POU3F3, RP11-146B14.1, XCL1, ACTRT2, CTNND2, BACE1, CCNI, TMEM121B, PAQR6, GSTM5P1,
WSB1, SSTR2, IGDCC4, LL22NC03-24A12.9, MPHOSPH10, YPEL1, ELOCP20, POM121L9P, NELL2, TMEM260, ARMCX5, SMC3, DCAF5, PAFAH1B1, HNRNPH3, C1orf52, RBMX, CCDC183, ZNF776, C8orf44-SGK3, XKR7, NYNRIN, RP11-392A14.9, AC006486.9, LARP7,
AC005777.3, RBM8A, ZNF146, IGF2, TMEM167A, VANGL2, ZNF354A, SSX19P, PPP6C, NCBP2, IFNL2, ZNF304, ARPP19, CTD-2224J9.8, ST13, PSIP1, SCRN3, HMGN1P13, MYL6P1, UBE2J1, CCNG2, IRX6, RP11-290L1.6, RP11-540B6.2, CNGA3
